Phox2a (paired-like homeobox 2a)
Mus musculus, TFLink, small- and large-scale evidence

Targets (5):
- Dbh (dopamine beta hydroxylase)
- Dlgap2 (DLG associated protein 2)
- Gm4791 (predicted gene 4791)
- Kat6a (K(lysine) acetyltransferase 6A)
- Ncam1 (neural cell adhesion molecule 1)
